microRNA set: Phka1
Species: Mus musculus
Database: miEAA, miRTarBase mature

microRNAs (2):
- mmu-miR-149-5p
- mmu-miR-223-3p
